Compound: INSULIN, REGULAR, HUMAN
Species: Homo sapiens
Database: DGIdb

Targets (52):
- UCP1 (uncoupling protein 1): NCI
- PPP1R1A (protein phosphatase 1 regulatory inhibitor subunit 1A): NCI
- CSF2 (colony stimulating factor 2): NCI
- GRB14 (growth factor receptor bound protein 14): NCI
- JUNB (JunB proto-oncogene, AP-1 transcription factor subunit): NCI
- IBSP (integrin binding sialoprotein): NCI
- MBP (myelin basic protein): NCI
- AQP7 (aquaporin 7): NCI
- KCNQ1 (potassium voltage-gated channel subfamily Q member 1): NCI
- CARTPT (CART prepropeptide): NCI
- CCN2 (cellular communication network factor 2): NCI
- SI (sucrase-isomaltase): NCI
- SREBF1 (sterol regulatory element binding transcription factor 1): NCI
- NKX6-1 (NK6 homeobox 1): NCI
- EIF4G1 (eukaryotic translation initiation factor 4 gamma 1): NCI
- SV2A (synaptic vesicle glycoprotein 2A): NCI
- PIK3CG (phosphatidylinositol-4,5-bisphosphate 3-kinase catalytic subunit gamma): NCI
- LPL (lipoprotein lipase): NCI
- EDN1 (endothelin 1): NCI
- ADAMTSL4-AS1 (ADAMTSL4 antisense RNA 1): NCI
- XDH (xanthine dehydrogenase): NCI
- SSTR2 (somatostatin receptor 2): NCI
- TNF (tumor necrosis factor): NCI
- SOCS6 (suppressor of cytokine signaling 6): NCI
- ADCYAP1R1 (ADCYAP receptor type I): NCI
- HRAS (HRas proto-oncogene, GTPase): NCI
- PTPN1 (protein tyrosine phosphatase non-receptor type 1): NCI
- YWHAE (tyrosine 3-monooxygenase/tryptophan 5-monooxygenase activation protein epsilon): NCI
- NR5A1 (nuclear receptor subfamily 5 group A member 1): NCI
- SOCS1 (suppressor of cytokine signaling 1): NCI
- GHRL (ghrelin and obestatin prepropeptide): NCI
- SLC2A4 (solute carrier family 2 member 4): NCI
- IRS2 (insulin receptor substrate 2): NCI
- VAMP2 (vesicle associated membrane protein 2): NCI
- ARF6 (ARF GTPase 6): NCI
- MAPK10 (mitogen-activated protein kinase 10): NCI
- ENO2 (enolase 2): NCI
- PCSK1 (proprotein convertase subtilisin/kexin type 1): NCI
- RARA (retinoic acid receptor alpha): NCI
- REG1A (regenerating family member 1 alpha): NCI
- HNF4A (hepatocyte nuclear factor 4 alpha): NCI
- ADIPOQ (adiponectin, C1Q and collagen domain containing): NCI
- NTF3 (neurotrophin 3): NCI
- IL6 (interleukin 6): NCI
- INSR (insulin receptor): agonist; ChEMBL, GuideToPharmacology, TEND, TdgClinicalTrial
- NOP2 (NOP2 nucleolar protein): NCI
- SHBG (sex hormone binding globulin): NCI
- ADM (adrenomedullin): NCI
- BDNF (brain derived neurotrophic factor): NCI
- CRHR2 (corticotropin releasing hormone receptor 2): NCI
- TDO2 (tryptophan 2,3-dioxygenase): NCI
- SLC2A3 (solute carrier family 2 member 3): NCI
